GOBP_NEGATIVE_REGULATION_OF_TRANSMEMBRANE_RECEPTOR_PROTEIN_SERINE_THREONINE_KINASE_SIGNALING_PATHWAY
Homo sapiens, MSigDB 2026.2.Hs, GO biological process

negative regulation of transmembrane receptor protein serine/threonine kinase signaling pathway

Exact source: GO:0090101

Members (184):
ACVR1 ADAM17 ADAMTSL2 ARID4A ARID4B ASPN BAMBI BCL9L BMP2 BRMS1 BRMS1L CAV1 CCN3 CD109 CDH3 CER1 CHRD CHRDL1 CHRDL2 CIDEA CILP CRIM1 CRKL DACT2 DAND5
DKK1 DKK3 DLX1 EID2 EMILIN1 ENG ERFE FAM89B FBN1 FBN2 FKBP1A FST FSTL3 GDF15 GDF3 GPR155 GREM1 GREM2 HDAC1 HDAC2 HIPK2 HSPA1A HTRA3 HTRA4 IGSF1
IL17RD ING1 ING2 INHA INHBA INTS9 LDLRAD4 LEMD3 LRP1 LRP2 LRRC32 MAGI2 MICOS10-NBL1 MIR100 MIR101-1 MIR106A MIR125B1 MIR130A MIR140 MIR142 MIR145 MIR146A MIR15B MIR17 MIR181A2
MIR18A MIR195 MIR199A1 MIR199B MIR19A MIR19B1 MIR204 MIR205 MIR20A MIR210 MIR214 MIR23A MIR26A1 MIR26B MIR27A MIR27B MIR29B1 MIR302B MIR302C MIR323A MIR342 MIR361 MIR372 MIR373 MIR376C
MIR424 MIR483 MIR490 MIR497 MIR498 MIR520C MIR885 MIR9-1 MIR93 MIR98 MIRLET7A1 MIRLET7B MIRLET7F1 MIRLET7G MTMR4 NBL1 NCLN NKX2-1 NOG NOMO1 NOMO3 NOTCH1 OGT OVOL2 PBLD
PDPK1 PEG10 PIN1 PMEPA1 PPARA PPARG PPM1A PRDM16 RBBP4 RBBP7 RBPMS2 SAP130 SAP30 SAP30L SIN3A SINHCAF SIRT1 SKI SKIL SKOR1 SKOR2 SLC2A10 SMAD6 SMAD7 SMURF1
SMURF2 SNX25 SNX6 SORL1 SOST SOSTDC1 SPART SPRED1 SPRED2 SPRED3 SPRY1 SPRY2 STRAP STUB1 SUDS3 TET1 TGFBR3 TMEM53 TNFAIP6 TRIM33 UBE2D1 UBE2D3 UCMA USP15 VASN
VEPH1 VWC2 VWC2L WFIKKN1 WFIKKN2 WNT1 XBP1 ZBTB7A ZNF451
